GO term: cholate 7-alpha-dehydrogenase (NAD+) activity
Species: Canis lupus familiaris
Database: Gene Ontology annotations
Description: Catalysis of the reaction: cholate + NAD+ = -3alpha,12-alpha-dihydroxy-7-oxo--5beta-cholanate + H+ + NADH.
Identifier: GO:0008709
Parent terms: is a steroid dehydrogenase activity, acting on the CH-OH group of donors, NAD or NADP as acceptor
Aspect: molecular function
Evidence codes: IEA electronic annotation

Genes annotated directly (1):
- HSD17B10 (hydroxysteroid 17-beta dehydrogenase 10): enables, IEA
